Organism: Mus musculus
Source: miEAA, GO Annotations indirect mature

microRNAs (90):
- mmu-miR-466l-5p
- mmu-miR-466l-3p
- mmu-miR-466e-3p
- mmu-miR-466j
- mmu-miR-466p-5p
- mmu-miR-669f-3p
- mmu-miR-466o-3p
- mmu-miR-669m-3p
- mmu-miR-3057-3p
- mmu-miR-7b-5p
- mmu-miR-144-3p
- mmu-miR-9-5p
- mmu-miR-669m-5p
- mmu-miR-297c-5p
- mmu-miR-466k
- mmu-miR-3089-5p
- mmu-miR-3082-3p
- mmu-miR-875-3p
- mmu-miR-3471
- mmu-miR-301b-3p
- mmu-miR-466f-3p
- mmu-miR-92a-2-5p
- mmu-miR-188-3p
- mmu-miR-297b-5p
- mmu-miR-466g
- mmu-miR-467g
- mmu-miR-19b-3p
- mmu-miR-466n-3p
- mmu-miR-146a-5p
- mmu-miR-297a-5p
- mmu-miR-1187
- mmu-miR-466h-5p
- mmu-miR-23a-3p
- mmu-miR-297b-3p
- mmu-miR-24-3p
- mmu-miR-466i-3p
- mmu-miR-709
- mmu-miR-291b-3p
- mmu-miR-146a-3p
- mmu-miR-466a-5p
- mmu-miR-5124a
- mmu-miR-466d-3p
- mmu-miR-541-5p
- mmu-miR-705
- mmu-miR-546
- mmu-miR-466d-5p
- mmu-miR-1198-5p
- mmu-miR-19a-3p
- mmu-miR-466i-5p
- mmu-miR-511-3p
- mmu-miR-125b-5p
- mmu-miR-875-5p
- mmu-miR-486a-5p
- mmu-miR-1194
- mmu-miR-674-5p
- mmu-miR-190a-5p
- mmu-miR-5101
- mmu-miR-466n-5p
- mmu-miR-1931
- mmu-miR-124-3p
- mmu-miR-331-3p
- mmu-miR-1195
- mmu-miR-466e-5p
- mmu-miR-3473d
- mmu-miR-138-5p
- mmu-miR-3106-5p
- mmu-miR-5125
- mmu-miR-296-3p
- mmu-miR-351-5p
- mmu-miR-466a-3p
- mmu-miR-466m-3p
- mmu-miR-1199-5p
- mmu-miR-329-3p
- mmu-miR-425-5p
- mmu-miR-34b-5p
- mmu-miR-298-5p
- mmu-miR-3102-3p
- mmu-miR-125a-5p
- mmu-miR-466m-5p
- mmu-miR-3065-5p
- mmu-miR-362-5p
- mmu-miR-486b-5p
- mmu-miR-375-3p
- mmu-miR-15a-5p
- mmu-miR-3473c
- mmu-miR-511-5p
- mmu-miR-324-3p
- mmu-miR-1969
- mmu-miR-328-3p
- mmu-miR-362-3p

microRNA set: tumor necrosis factor-mediated signaling pathway (GO:0033209)
